Gene group: Checkpoint kinase 1 family (CHEK1)
Species: Homo sapiens
Database: HGNC gene groups
Description: Checkpoint kinase 1 (CHEK1) is a serine/threonine kinase required for checkpoint-mediated cell cycle arrest and activation of DNA repair in response to the presence of DNA damage or unreplicated DNA. CHEK1 belongs to the PRKAA related kinase group; it has no paralogs and is placed in its own subfamily. References: PMID:12471243, PMID:18424430.
Identifier: HGNC group 3452
Parent terms: subgroup of CAMK-like family

Members (1):
- CHEK1 (checkpoint kinase 1)
